Organism: Homo sapiens
Source: Gene Ontology annotations
Aspect: biological process
Evidence codes: IBA biological aspect of ancestor; IDA direct assay; IEA electronic annotation; ISS sequence or structural similarity

Genes annotated directly (6):
- OPN1LW (opsin 1, long wave sensitive): involved in, IDA PMID:6140680; IBA
- OPN1MW (opsin 1, medium wave sensitive): involved in, IDA PMID:6140680; IBA
- OPN1MW2 (opsin 1, medium wave sensitive 2): involved in, IDA PMID:6140680; ISS; IBA
- OPN1MW3 (opsin 1, medium wave sensitive 3): involved in, IDA PMID:6140680; ISS; IBA
- OPN1SW (opsin 1, short wave sensitive): involved in, IDA PMID:6140680; IBA; IEA
- RHO (rhodopsin): involved in, IDA PMID:11284701; IDA PMID:6140680; ISS; IBA; 1 more

GO term: absorption of visible light
The reception of a (visible light) photon by a cell, visible light being defined as having a wavelength within the range 380-780 nm.
Identifier: GO:0016038
Parent terms: is a light absorption
